# trace-amine receptor activity

Organism: Macaca mulatta
Source: Gene Ontology annotations
Aspect: molecular function
Evidence codes: IBA biological aspect of ancestor; IEA electronic annotation; ISS sequence or structural similarity

Combining with a trace amine to initiate a change in cell activity. Trace amines are biogenic amines that are synthesized from aromatic amino acids and are substrates for monoamine oxidase, and are therefore detectable only at trace levels in mammals.

Genes annotated directly (6):
- GPR21 (G protein-coupled receptor 21): enables, IEA
- TAAR1 (trace amine associated receptor 1): enables, IBA; IEA; ISS
- TAAR2 (trace amine associated receptor 2): enables, IBA; IEA
- TAAR3 (trace amine associated receptor 3): enables, IBA; IEA
- TAAR4 (trace amine associated receptor 4): enables, IBA; IEA
- TAAR5 (trace amine associated receptor 5): enables, IEA; IBA

Identifier: GO:0001594
Parent terms: is a G protein-coupled amine receptor activity
Child terms with annotated genes: trimethylamine receptor activity (1)
